microRNA set: GO0043149 stress fiber assembly
Species: Homo sapiens
Database: miEAA, miRWalk GO mature

microRNAs (32):
hsa-miR-92a-3p, hsa-miR-186-5p, hsa-miR-185-5p, hsa-miR-320c, hsa-miR-373-3p, hsa-miR-192-5p, hsa-miR-18a-3p, hsa-miR-324-3p, hsa-miR-99a-5p, hsa-miR-484, hsa-miR-31-5p, hsa-let-7e-5p, hsa-miR-26b-5p, hsa-miR-1296-5p, hsa-miR-122-5p, hsa-miR-221-3p, hsa-miR-17-5p, hsa-miR-124-3p, hsa-miR-320a-3p, hsa-miR-10a-5p, hsa-miR-146b-5p, hsa-mir-31, hsa-miR-1-3p, hsa-miR-98-5p, hsa-miR-200c-3p,
hsa-miR-331-3p, hsa-miR-133a-3p, hsa-miR-335-5p, hsa-miR-155-5p, hsa-miR-375-3p, hsa-miR-31-3p, hsa-let-7b-5p
